# SASS6

Organism: Homo sapiens
Source: miEAA, NPInter mature

microRNAs (35):
hsa-miR-520b-3p, hsa-miR-302c-3p, hsa-miR-302d-3p, hsa-miR-4465, hsa-miR-338-3p, hsa-miR-630, hsa-miR-26a-2-3p, hsa-miR-656-3p, hsa-miR-376c-3p, hsa-miR-103a-2-5p, hsa-miR-302b-3p, hsa-miR-372-3p, hsa-miR-373-3p, hsa-miR-548g-3p, hsa-miR-1297, hsa-miR-9-3p, hsa-miR-520e-3p, hsa-miR-3180-3p, hsa-miR-302e, hsa-miR-3065-3p, hsa-miR-302a-3p, hsa-miR-655-3p, hsa-miR-3188, hsa-miR-195-3p, hsa-miR-26b-3p,
hsa-miR-548a-3p, hsa-miR-548o-3p, hsa-miR-520f-3p, hsa-miR-520a-3p, hsa-miR-520c-3p, hsa-miR-16-2-3p, hsa-miR-520d-3p, hsa-miR-587, hsa-miR-633, hsa-miR-324-3p
